GO term: peptidyl-lysine hydroxylation to 5-hydroxy-L-lysine
Species: Mus musculus
Database: Gene Ontology annotations
Description: The hydroxylation of peptidyl-lysine to peptidyl-5-hydroxy-L-lysine.
Identifier: GO:0018395
Parent terms: is a peptidyl-lysine hydroxylation
Aspect: biological process
Evidence codes: ISO sequence orthology; ISS sequence or structural similarity

Genes annotated directly (1):
- Jmjd6 (jumonji domain containing 6): involved in, ISS; ISO
